# chondroitin 2-sulfotransferase activity

Organism: Macaca mulatta
Source: Gene Ontology annotations
Aspect: molecular function
Evidence codes: IEA electronic annotation

Catalysis of the reaction: 3'-phosphoadenosine 5'-phosphosulfate + chondroitin = adenosine 3',5'-bisphosphate + chondroitin 2'-O-sulfate. Results in sulfation of glucuronic acid and iduronic acid residues.

Genes annotated directly (1):
- UST (uronyl 2-sulfotransferase): enables, IEA

Identifier: GO:0034482
Synonyms: chondroitin 2-O-sulfotransferase activity; chondroitin 2-O-sulphotransferase activity
Parent terms: is a chondroitin sulfotransferase activity
